# occipital pole, left, inferior aspect

Organism: Homo sapiens
Source: Harmonizome dataset Allen Brain Atlas Adult Human Brain Tissue Gene Expression Profiles
Set type: tissue
Association: gene-tissue associations by differential expression of gene across tissues
Measurement: gene expression by microarray

High expression (1639):
ARHGAP44, VESTAR, LOXHD1, GTF2H4, ARG1, OR8B12, PCED1A, PRSS57, GPR174, DSCR4, CYP4A11, SH3TC1, FLJ38576, MTCP1, LINC00475, PRC1, LOC151174, TSFM, IMPG1, XPNPEP2, LRRC72, DQX1, ARG2, PSMB3, VPS37A,
SERTAD4, NME7, MAT2B, TRIM14, AVPI1, TNIP3, EDNRA, DPAGT1, GPA33, PHAX, HIF1AN, TMEM127, TOP3B, HELZ, PUDP, CCL1, ETV5, ADAM32, DPM1, MAEL, NR2E3, MORC2, KIF15, HYMAI, ENDOV,
ALKBH3, EDDM3A, TEX47, AP4M1, CXADRP3, VWDE, STAG3L4, C12orf57, ATP6V1B1, PPIL2, MRPL16, HPSE, HIVEP2, BEAN1, MAGOH, XIST, MED9, GOLGA6L1, FBLN7, UGCG, CFHR4, MDGA2, CYTH2, VIPR2, MIR31HG,
MRPL33, PARP2, PER2, PDIK1L, LZTS3, HECA, MAP3K13, SNCB, P2RX6, BTNL10P, ETV4, SMIM8, ECSIT, SAT2, GDPD1, MRPL39, F8A1, ATP6V1F, TRIAP1, STAMBPL1, TDRD1, PRMT7, STS, OSBP2, REX1BD,
SERP2, ASPDH, PDXK, EIF4E1B, U2AF1L4, EFNA5, MRPL9, PUS1, ARL4D, DHX36, BMAL1, TUBGCP5, SLC25A4, RMC1, PIP4K2C, SERF1A, RHBDL3, MIX23, C17orf100, IL36B, ARVP6125, THYN1, SPDYA, EMILIN3, FAM209B,
NAA80, OR4K1, LOC440895, PGS1, COMMD1, SLC16A7, LSM1, RUSC2, NOP2, NECAB3, GPR63, PPIH, OR1N2, NCKIPSD, DNAJB7, MTHFR, RAD52, ORC4, PSMG3, SURF1, SLCO4A1, MRTO4, ITGB3, OR4C12, HFE,
MYO15A, PLXDC1, SPIC, LOC646548, GSAP, ATP5MC1, EPHB4, SRD5A2, SLU7, EFCAB7, RAI1, JMY, BHLHE40, LOC100133150, SLC45A4, SUMO1, CRHR2, DPP4, LOC729164, IGFBP2, ATP8B1, HDDC3, MIR600HG, IRAG1-AS1, SF3A3,
CCDC51, PREP, PNMA1, SLC5A6, GLS2, VWA2, PCGF1, SLC25A25, CTNNAL1, COPS8, HMCES, N4BP3, DPY19L2, VTA1, SPAG7, LAG3, LOC728637, RB1CC1, MRPS35, PNMA3, PDIA6, POLR2E, SENP3, CKM, CDC42EP3,
HRCT1, B4GALT3, NAA20, LOC283788, TASP1, POTEF, RCN3, PPP1R3F, CNTN5, CIDECP1, OSBPL7, AHSA1, POM121L4P, UTP3, PIN4, LYPLA2, TMEM81, ZNF597, GPR21, PTCD1, MAPKAPK5-AS1, SPATA2, FBXL15, MTFP1, ARRDC1,
LAGE3, ENTR1P2, PPL, COA3, CSNK1E, IAH1, SNX21, FGF6, PDLIM1, ENTREP2, SESN2, CFAP410, CEMIP, COXFA4, TMEM207, AFAP1-AS1, PDE4A, NRL, IL36R, GBP7, KIAA1217, TOMM22, LOC100126784, HIKESHI, YARS2,
KCNAB3, MRPS30, SLC39A14, PIK3R4, MCRS1, ENTPD4, NUDT9, SOHLH2, TMEM14A, PWARSN, CAMKK1, PSMC1P9, DOK2, ACTL8, PRH2, MATN4, CIBAR1, ZNF32, POLR1C, MAIP1, LITATS1, PET100, MAN1C1, USE1, TRMT10C,
OR4N3P, BID, OTUD3, TIAM2, GDF6, ZNF436-AS1, VCX, FAM234B, GLB1L3, CD177, OPN3, LYPLA2P1, FAM3C, STIP1, LIN28B, SLC29A1, FBXO33, CHGA, LGMN, MKRN1, ALPI, TNNI3K, EXOSC5, NAALAD2, GOLGA2P10,
ZBTB17, IL7R, PNMA6A, CYFIP1, FASTKD3, GABARAPL1, FAM131B, RAB5IF, ITGA11, GTF3A, CRELD1, ZSCAN12, HEXB, EI24, TRMT61B, PRSS16, CCL14, EIF3I, TIMM13, CT55, PRDX3, TBCC, SRL, RANBP1, TPX2,
GOLGA6L9, SEC61G, EGLN2, EBNA1BP2, LYSMD4, ARL3, TOMM20P4, VCX2, KNSTRN, CAMTA1, PXYLP1, RAD51C, LRRC20, SGCG, MOAP1, LEKR1, SLITRK4, SNF8, TDP2, PTGR3, ANKRD62, NLRP2, COPS6, CLUL1, H2AZ1,
RNF41, SFRP5, TRMU, LUZP1, MGC45800, ANKRD34A, DPT, ZYX, LOC730098, NEGR1, PDS5B, GSK3B, DCLRE1A, PLAGL1, PPRC1, MANBAL, PPA2, TRIM51EP, KLHDC2, P2RX6P, IGFL2, GOT1, LOC200726, SH3BP1, CIAO3,
SMS, NDUFA8, GOLGA7B, VSTM1, PARP3, MRPL36, LINC01102, RRP1, EFCAB3, MCF2L-AS1, HCCS, TPTE2P6, AREG, NT5M, EIF4A2, RTN1, TMEM185A, PITRM1, TMEM268, EFNA3, CCDC149, RAB11FIP3, SERTAD1, SLC25A37, WDR74,
FCRLB, CDO1, LOC100128108, SUOX, PPP2R1A, CFAP20, PCBP1, DYNC2I1, EEPD1, SOX30, SLC17A3, RGPD1, SOST, SRPRB, POP7, SNX11, PAX8-AS1, ATP2B2, FBXO9, SND1-IT1, CYP21A2, SLC4A1AP, SMIM13, MTLN, HDAC4,
SNRNP25, SIAH2, RIPPLY3, MED22, SPATA24, MRPS23, PLEKHH2, DDHD2, OR5A2, KCNJ11, DHRS11, IFT38, IDE, FMNL1, FBXO44, SPAG5, COX7A1, IGFL4, MLF2, RTN2, JDP2, ATP5MJ, STAC2, FAM25A, NIF3L1,
LSM10, SRSF9, ALOX12P2, CNTNAP5, TSLIG1, TBX1, ETV6, NUF2, CSMD2, PSMG3-AS1, CD93, LYSMD2, OR2A5, ATP5MC2, PLAUR, NOP10, MRFAP1, UNC119, CTSA, SCAI, FAM216A, PCDHB10, ST3GAL6, TARP, SCRT1,
OR10Q1, KIAA0408, SKIC8, ANKRD26, FGF18, TCOF1, SLC4A9, SEMA3E, UBE2D4, TFCP2, POLDIP2, DNASE1L1, DGUOK, ZMYND19, PLEKHA6, PTGS1, RPL31P11, POU6F2, VGLL4, JPX, MACROD1, TRAPPC2B, ARL6IP4, FBXO32, IL6R,
ASAP1-IT1, PRPF19, SPTSSB, TRMT2B, PER1, SLC25A12, TEX30, CIDEC, MRPS31, CUEDC2, PSMG4, ELFN1, TNNC2, ARHGEF12, ZGLP1, TOMM7, OGT, ASNS, RBPMS, OR52N4, CX3CL1, TUB, IFT43, KHDRBS3, SLC25A5,
SDHB, PPM1A, BIN3, AFF1, SNRPD1, ALX3, PTTG2, DHRS4L2, PRMT9, SEZ6L2, KNG1, PRADC1, DPP8, RNF113A, TMEM215, CHAF1A, KDM8, NCOA3, PTTG3P, TMEM60, TDO2, SORL1, ING1, LOC100289143, CRTAC1,
NDUFB9, FSD1, UROD, SOSTDC1, TOMM5, TSPAN13, RPAP1, SNUPN, GPR161, YPEL3, ZNF124, TMEM217, MEIG1, GLS, PTGIS, RELB, ARPC1A, THOC7, ERGIC2, STX8, DNAH1, DNAJA2, ADGRA2, CNNM1, MGST3,
RELL2, COPS7A, CA7, KLHL18, ROCK2, ATG12, LOC643923, CRYBG1, HAPLN4, TOP1, SPIB, SLC25A5P1, ZNF770, IFNGR2, XBP1, LONRF1, SLC36A2, CAMK2G, PSMG1, TINAG, TAF1D, PTTG1, ABCF2, PRINS, PRPF4,
TBC1D7, PLN, ARF5, CDK10, L3MBTL3, OXSM, BMP8A, NUDCD3, BMP8B, SEMA7A, MOGAT1, ASNSD1, RTN4IP1, MTX2, NDUFB5, MOB2, JOSD1, SLC24A4, ETHE1, SLC33A1, SDF2, NABP2, IFT46, PFKM, MKKS,
MDH1, PPP1R15A, ITGB3BP, POP5, MED21, BTF3L4, DNAI1, SIRT6, FGF12, BTBD6, RNF208, STAT4, DNAAF2, TWF2, PKD2L2, SNRPD2P1, MALL, STK36, ATXN7L3B, ICA1, SYCE1, KAT2A, RPUSD2, FLJ32790, MRPL54,
BOD1L1, TM7SF3, LOC728819, FAM151A, EIF4ENIF1, IFT57, KRTAP26-1, TTC9, FRMD3, HCN1, VMA22, ZNF774, KCNIP2, GARIN5A, LMAN2, LY6K, TICAM1, CCNI, ABRACL, TRAPPC3, KCNA2, EIF4E, CTAGE15, UBL7, BBS7,
RHOV, CA5BP1, C8orf76, SLBP, HELB, ACOT4, PIP4P2, PLEKHA5, ICMT-DT, PSMA5, LOC254028, CTU1, FOXRED1, INPP5E, AP1AR, CRYGA, OTUB1, SLC6A17, MRPS7, BTBD8, ALKBH5, LTV1, COX4I1, TPTE2P3, HERPUD2,
PGK1, TRAM2, DSCAM, LMX1B, NDRG3, PARK7, ACTR6, PIGB, FAM209A, SCG5, SIRT4, LOC256374, ANKRD46, GSTA5, CEP152, CHD5, LOC407835, AKAP7, MRPL4, CD163L1, POU6F1, ZSCAN31, VPS4A, CLTC, TMEM205,
NECAP1, TRIM54, ST3GAL3, MRPL32, UNC13B, FIZ1, PCNT, MLLT11, PRMT8, B3GAT3, COMMD8, MARCHF2, CCDC40, GSDME, THG1L, TSLIG3C, GRHL2, LINC00689, STX19, RIMS2, UBE2T, TM9SF4, TNNT3, NDUFAF1, HAX1,
TRARG1, BMS1, CKAP5, HNRNPAB, LAMTOR3, KLHL42, LMOD3, NAP1L2, ATP5PD, PPP1R12C, ZBTB21, RGS6, SCN1B, COX5B, ATP5MG, GMPPB, KLHDC9, ADAM17, SELENOT, SIX4, ZNF25, RPL38, COPZ1, VSTM2A, RABL2A,
GSTT1, SNX14, ATP5MK, MYLK4, GOLGA2P7, EIF1B, ATP5PF, MRPL22, CNOT8, TOMM20, NDUFB2, KRTDAP, SNRPD2, TUBG2, CARD11, PSMD3, IMP3, BARD1, PSMA1, MOSPD1, GABRA1, GSTO1, TCEAL6, LINC01001, CTSL3P,
ZSCAN29, EXTL2, TRMT1, PIGY, GAA, TAS2R10, ZNF629, ARL9, NUDT9P1, PTPRN, ABCC5, FBXO22, PBOV1, CCDC124, PTCHD4, EGR2, ZSWIM1, DALRD3, PSMD14, ADAM21, ZFAT, TIMM8A, MRPL18, BCL3, CTAGE4,
LRRC4C, MBLAC1, AMMECR1, TTI1, GRB2, ARC, ARHGEF11, LDHC, XKRX, SBNO2, SNRPN, IFFO1, KDM3A, PRMT5, KBTBD2, PCSK1, RAB4B, ANAPC4, MRPS26, PDIA5, RAD54L, GLRX2, TSPYL1, TSPAN7, ACTR1B,
VPS11, RND1, BUD23, AARSD1, STRN4, SPATA31C1, LMTK2, RGS7, ABHD17AP4, DKK2, LRRC4, CENPBD1P, LOC100128775, TESK1, CDC42SE1, GOLGA6L5P, COL26A1, SLC25A11, TANC2, WNK3, NDUFV2, LOC642661, EDEM1, ATP6V1A, PPIE,
KRTAP5-AS1, SEPHS1P4, TMEM74B, EIF2S1, MRPL38, SLC25A19, DNM1L, PCDH7, ASCL1, ARHGEF7, TRPC3, MYL6B, DEF6, GPR61, HMCN1, LINC00552, MAP3K14, MYO16, MIAT, MARCHF11, LOC440084, CCNB2, SULT2B1, FFAR3, LNP1,
GLI4, TMEM223, IQCB1, PPP5C, OCEL1, DOK5, HMG20A, PSMD11, MSRB3, AOC2, WRAP53, GLCCI1, GNB5, SKIC2, KREMEN1, ITPA, ARMC6, CUX2, TRHDE, ARL13B, PRPS2, NPHP4, AMZ2P1, LOC401357, PPP3CC,
STK38L, RRAGA, ABHD17A, ENDOG, OR4N2, DPY19L2P2, ACTG2, GID8, ECM1, COPS7B, SLC38A11, DLG5, ZBTB11, KCNJ6, ADORA1, FAM47E, EID2, TLE4, SERGEF, MTPAP, HOMER1, CMYA5, PKDCC, B9D2, STK4,
LOC730234, EMC4, NUDC, FAXC, HECW1, PJVK, PRKDC, DDT, ARHGAP10, YRDC, FNDC4, UQCRHL, DCBLD2, TIMM22, MIS18BP1, TIMM17A, TMEM198, DBF4, ELOC, ZNF354A, LPCAT4, CRYGD, PELI3, RABEPK, AURKAIP1,
MAGEF1, MED31, VPS28, STAU2, CHEK2P2, ZGPAT, PRB2, FAM168B, BRINP1, ADCK1, VDAC1, TRIM37, TACC1, CUL1, NR1D2, ARL2, EYA4, BICDL2, PML, SLC35D4, SLC35A1, PIM3, NCOR2, RAB11FIP5, EIF3K,
MAP3K9, YY1, DNAJB14, FAM89B, ANKRD34C, BCAS4, XRRA1, STMN3, LRRK2, RPL31, PLA2G4A, DCLK1, HPF1, CWC27, EGR1, ATG9A, ANAPC1P1, PITPNM1, BCL7B, HAPLN1, CLIC2, GET3, GEMIN6, SMIM12, RCVRN,
IQCE, NBPF4, SHOX, DAPK3, MAP2K1, HTR1F, SCN1A, SLC38A8, TUBA4B, ANGPTL8, TSPYL5, GLDC, MBD3, PLXNA4, NCBP2AS2, TSNAXIP1, UNC5CL, PSAP, VCL, SNHG15, ASPM, TOR3A, CSRNP1, THOC3, LINC00999,
IGSF8, ACAD8, RIPPLY2, FLJ38668, NME2P1, MTUS2, CZIB, SLC38A2, BRWD1, FBXO16, WFDC2, MYH7B, FGF13, AEBP2, HORMAD2, PNKD, OXNAD1, H1-6, MTMR9, ARV1, CDK5, PTH1R, TPST2, CEP72, AP1S3,
ZNF697, TAFA2, HIVEP1, FOSL2, NDUFS8, NDUFA12, PRPS1, KIAA1671, WDR12, ATP5MF, FGF10, CETN4P, YTHDF1, AAMP, LOC729317, TENM2, FASTKD5, RFT1, SRPK1, MAFB, CA3, CORO7, HYAL3, TSHZ1, OXA1L,
DCTN1-AS1, LOC728470, MRPL27, KRABD3, SPIN2B, PGBD1, MALSU1, TTC9C, RTKN2, ERG28, NXNL2, SDHAF2, LOC387820, MAD2L1, MOK, VPS25, FOXD2, EHD2, DYNC2H1, LINC01116, SLC33A2, SDR16C5, RORB, AGK, KIF5A,
RHEBL1, OXGR1, DDX1, UBE3B, SOCS2, IER2, PTPN5, CYP26A1, NBEA, PRPS1L1, SPAG6, ANKRD16, HOOK2, NT5C3B, EPHA3, SLC35B1, NR1H2, SOHLH1, ASPNAT, KYAT1, EIF1AD, ZMAT5, PTGES2, CHEK2, ANKH,
HSPA12A, NUDT15, GCC2, MNAT1, GLA, QTRT1, MLST8, EIPR1, PNMA5, FHIP2A, ARL4C, HEXIM1, GDAP1L1, LIG3, LOC126170, LINC02880, KLHL8, CYRIB, WDR59, HK1, CHRM1, ANTXR2, FAM78B, ZBTB16, CHCHD7,
FRG1, NARF, BMERB1, TM9SF2, MTX1, KGD4, OSBPL3, CHCHD1, MRFAP1L1, PRKAG1, FN3KRP, LRRFIP1, ZBTB1, DDX27, PCSK2, SLC44A5, ARL2BP, KLHDC3, BMS1P12, LOC284441, ZNF48, PIP4P1, RHCG, RBM26, DNTTIP1,
SGSM3, EXOG, DMAP1, FAP, MRPL14, LSM12, RAB40C, MRPL12, CD200R1, NEURL4, EIF5, TAGLN3, YTHDF2, RSKR, RMDN2, TVP23A, FES, KPNA6, RBBP4, HAS3, ATP2B3, RPP21, DLG3, XTBD1, NDUFS5,
RNF149, RASD2, UBE2Q1, PPP3CA-DT, PEF1, MAGEB2, MRPS24, MMADHC, OCIAD2, HDAC5, LOC613038, CIAPIN1, GLRX, STRBP, CHIC1, IFT172, ATP5PO, EHD3, CTXN2, TIGAR, DAPK1, ARFIP2, LOC100129492, FAM120A2P, UBQLN4,
VIPR1, CFAP36, GBA2, ZNF140, DRD3, SSX2IP, RANBP2, DNAJC21, CCDC86, STARD5, COMMD5, GMPR2, NDUFAF5, AFAP1L1, PFAS, CRLS1, C19orf47, PEX5, GTF3C3, GABRG3, CHCHD10, C1RL, UQCRH, USF2, COL1A1,
NCAPD3, OR52K2, STARD10, YIPF5, DDX28, ZNF365, TIMM23, LRRN3, ABCB9, RABGGTA, MARS2, TMEM160, BEND4, OR1L4, DUSP19, SLC4A7, TWNK, ADCY1, LOC100270746, NOSIP, ULBP2, ACSL3, GABRR1, AFG1L, SAP30L,
TRAPPC3L, SLC25A6, WDR46, TMEM39B, PASK, CUTA, ENSA, MEGF8, UBA5, THEM6, KATNB1, DHX16, ZNF540, PAM16, SNRPA1, LINC01347, ABHD16A, CAB39L, HDAC9, ADPRHL1, DCTD, AIM2, DNAI7, EFTUD2, MAP2K2,
GOLGA1, TOMM40, ATP6V1G1, LINC01011, SRFBP1, SYBU, MTIF2, GPI, GABRG2, MOV10L1, NR2C2AP, CLCA1, ZNF444, COPRS, VPS33B, MBL1P, AMPH, UNC79, MRGBP, THADA, KIF9, GAS5, PDIA4, ERCC3, CITED2,
PLEKHM2, SMIM1, WEE2-AS1, UTP14A, OSBPL6, CDC123, RAMAC, CCNDBP1, RUNX2, SETDB2, SEC22B, ACTR3C, MKS1, ZDHHC16, MIF, ADO, DCTN3, MORF4L1, SYT3, USP19, LRRC23, NDUFC1, ATIC, FUZ, VDAC3,
AMPD2, ERC2-IT1, DEF8, HRC, RANGRF, LOC100130700, BABAM1, TMEM191C, COPS3, TUBG1, ATG101, OLFML2A, MYCBP, TSPAN14, CALML6, HTRA2, SPAG16, TBK1, IER3IP1, SS18L2, NKRF, NANS, LOC729141, RASGEF1A, HDAC8,
MTREX, SCN5A, CRSP8P, FAM90A1, HMGN4, TMLHE, LXN, KIF2C, CIAO1, ABCF3, COQ7, CCNB1IP1, NUBP1, NCBP1, C15orf61, COA6, CENPV, MYL2, SLC25A32, POLR2K, CUL9, AAAS, LRRC28, FOXK1, MCOLN1,
BOLA3, COX7A2, COPG1, DDX41, MRPL46, PPIAP31, RXRB, BAG6, NIPAL2, CTSK, PLAU, PEX14, NR3C2, TMEM132E, CCNO, AXIN2, FMN2, MANSC1, C17orf75, EML6, P4HTM, ACP2, PTGR1, SLC35C1, MAP3K8,
LOC90784, TCL1A, MYL3, UBE2E2, TMEM9B, ASB13, ADAT1, NUP42, CHCHD4, UTP4, WDR70, DUSP14, CMKLR1, TUSC2, CFAP69, LRRC37A6P, KCNE3, CAMK1D, AUP1, GMPS, FASTKD4, VDR, RTL3, WIPF2, FH,
SLC25A52, OTUD5, POLR3K, SYP, CACNG6, PHKG2, SRSF7, CYC1, SHROOM2, IMPA1, RBM20, CLTB, PPIL3, BLVRA, SOWAHB, FRRS1L, DCAF10, LOC100131564, ABCA6, THSD7A, TRAPPC12, TAF6, TTC39C, MRPL34, LOC729313,
PARP4, FBXL20, FOSB, ARPP21, LAMTOR2, RASAL2, PRELID1P1, ODAD3, GLYATL1P4, EPRS1, FMN1, ENTPD7, MPP1, SPCS3, BUD31, PKNOX2, COX5A, TRPM2, ENTPD3, CRMA, ATG10, NDUFB11, SIK1, SLC37A1, RADIL,
ZNF584, HMGB2, EFR3A, CDIPTOSP, ITGA9, RNF19A, PAIP2, EPHX4, ACTBL2, GLRB, KCNT1, UQCC1, VCPKMT, RPP25, PATL2, MRPS22, PPP2R3C, MED20, FLVCR1-DT, PRRT3, DDOST, PAQR3, MAPK8IP2, SLIT2, UBE2MP1,
ATR, AUH, ZNF214, RAX2, STX6, SLC47A1, CLTA, SLC25A41, BTBD2, ABHD10, ELAVL4, LY6D, NEU1, CEP43, SSR2, RAB1A, COPS5, EIF2B2, EMX1, ELP3, LTAP1, MRPS11, PPP3CA, CPAP, TMEM11,
AIFM3, FAM110A, SEMA3A, SLC43A1, SF3B5, NADK, SLX9P1, SLC24A2, GK3, PEX11B, PLS1, DEPDC1B, NDUFB6, STOML2, SNRPA, KSR2, FAM217B, VSIG2, TCTN2, STOX2, E2F4, SCFD1, FAM20C, SH3RF2, TSPAN19,
TNFAIP1, METTL2B, PXDNL, CCDC146, RUVBL2, KIF4A, GNA14, CCDC34, MEN1, COX6A1, USP9X, MORN4, PRELP, SELENOH, TANGO2, ZNF490, TRAF1, CYP2C8, TMEM213, KBTBD4, MEGF6, HERC1, FDX1, DEPDC5, WDR24,
TPMT, RTF1, CNN1, CEP19, RPUSD3, CARD9, SLC25A14, KIF27, RNF111, CCDC186, ST14, MPRIP, LOC389332, GPR137
